microRNA set: Highly expressed in Neuroepithelial stem cell
Species: Mus musculus
Database: miEAA, Cellular miRNAome Highly expressed mature

microRNAs (7):
mmu-miR-101b-3p, mmu-miR-181a-5p, mmu-miR-19b-3p, mmu-miR-30a-5p, mmu-miR-486a-5p, mmu-miR-92a-3p, mmu-miR-92b-3p
